Organism: Homo sapiens
Source: miEAA, miRTarBase mature

microRNAs (1):
hsa-miR-1-3p

microRNA set: TBCD
